# Hnf4a

Organism: Mus musculus
Source: miEAA, TransmiR Transcription factors precursor

microRNAs (352):
mmu-mir-148a mmu-mir-6933 mmu-mir-1249 mmu-mir-1932 mmu-mir-669a-5 mmu-mir-6937 mmu-mir-22 mmu-let-7b mmu-mir-7063 mmu-mir-6400 mmu-mir-8093 mmu-mir-6908 mmu-mir-6930 mmu-mir-7115 mmu-mir-12178 mmu-mir-6957 mmu-mir-1192 mmu-mir-669o mmu-mir-7015 mmu-mir-6921 mmu-mir-7031 mmu-mir-592 mmu-mir-146b mmu-mir-3075 mmu-mir-6928
mmu-mir-290b mmu-mir-7118 mmu-mir-148b mmu-mir-702 mmu-mir-3059 mmu-mir-12197 mmu-mir-7116 mmu-mir-669a-9 mmu-mir-7011 mmu-mir-466b-2 mmu-mir-669c mmu-mir-7068 mmu-mir-7666 mmu-mir-8107 mmu-mir-3097 mmu-mir-466l mmu-mir-203 mmu-mir-29c mmu-mir-669m-1 mmu-mir-6922 mmu-mir-677 mmu-mir-7664 mmu-mir-292b mmu-mir-7658 mmu-mir-7678
mmu-mir-3095 mmu-mir-7227 mmu-mir-7085 mmu-mir-669a-8 mmu-mir-103-1 mmu-mir-7224 mmu-mir-3101 mmu-mir-6372 mmu-mir-466g mmu-mir-203b mmu-mir-8116 mmu-mir-3089 mmu-mir-669a-10 mmu-mir-467a-1 mmu-mir-7661 mmu-mir-7083 mmu-mir-3057 mmu-mir-700 mmu-mir-466f-2 mmu-mir-6415 mmu-mir-107 mmu-mir-466d mmu-mir-7005 mmu-mir-1904 mmu-mir-320
mmu-mir-1191b mmu-mir-546 mmu-mir-339 mmu-mir-297a-4 mmu-mir-6983 mmu-mir-6539 mmu-mir-1900 mmu-mir-7076 mmu-mir-497b mmu-mir-681 mmu-mir-704 mmu-mir-466o mmu-mir-2861 mmu-mir-688 mmu-mir-5098 mmu-mir-6397 mmu-mir-5620 mmu-mir-6898 mmu-mir-497a mmu-mir-6996 mmu-mir-21a mmu-mir-669a-6 mmu-mir-6995 mmu-mir-23b mmu-mir-6907
mmu-mir-3084-2 mmu-mir-669d mmu-mir-5615-2 mmu-mir-467a-5 mmu-mir-7052 mmu-mir-130a mmu-mir-466a mmu-mir-29a mmu-mir-7077 mmu-mir-101c mmu-mir-29b-2 mmu-mir-7057 mmu-mir-365-2 mmu-mir-6909 mmu-mir-6972 mmu-mir-669l mmu-mir-669a-1 mmu-mir-8097 mmu-mir-6942 mmu-mir-6371 mmu-mir-3076 mmu-mir-6927 mmu-mir-483 mmu-mir-466b-4 mmu-mir-6918
mmu-mir-1903 mmu-mir-7670 mmu-mir-669h mmu-mir-7021 mmu-mir-5623 mmu-mir-466b-7 mmu-mir-1892 mmu-mir-6934 mmu-mir-1195 mmu-mir-7684 mmu-mir-7001 mmu-mir-7236 mmu-mir-5123 mmu-let-7f-2 mmu-mir-126b mmu-mir-6391 mmu-mir-466n mmu-mir-6940 mmu-mir-505 mmu-mir-12184 mmu-mir-692-1 mmu-mir-7019 mmu-mir-6353 mmu-mir-7037 mmu-mir-3069
mmu-mir-7078 mmu-mir-7087 mmu-mir-3965 mmu-mir-3473e mmu-mir-3569 mmu-mir-7022 mmu-mir-6387 mmu-mir-467a-3 mmu-mir-1927 mmu-mir-28a mmu-mir-141 mmu-mir-6374 mmu-mir-6945 mmu-mir-6993 mmu-mir-6935 mmu-mir-3067 mmu-mir-7671 mmu-mir-8098 mmu-mir-7074 mmu-mir-669d-2 mmu-mir-7004 mmu-mir-1938 mmu-mir-6541 mmu-mir-1958 mmu-mir-7088
mmu-mir-1843a mmu-mir-93 mmu-mir-6386 mmu-mir-466m mmu-mir-6910 mmu-mir-12203 mmu-mir-467a-7 mmu-mir-6990 mmu-mir-103-2 mmu-mir-466f-1 mmu-mir-12192 mmu-mir-7043 mmu-mir-211 mmu-mir-6977 mmu-mir-467a-8 mmu-mir-1898 mmu-mir-8099-1 mmu-mir-190a mmu-mir-5128 mmu-mir-6967-1 mmu-mir-467d mmu-mir-3109 mmu-mir-297c mmu-mir-192 mmu-mir-194-1
mmu-mir-669m-2 mmu-mir-466c-3 mmu-mir-467a-2 mmu-mir-98 mmu-mir-669a-12 mmu-mir-12185 mmu-mir-467e mmu-mir-7676-2 mmu-mir-7660 mmu-mir-3473d mmu-mir-7056 mmu-mir-709 mmu-mir-6349 mmu-mir-7049 mmu-mir-24-1 mmu-mir-6398 mmu-mir-12205 mmu-mir-7036b mmu-mir-12186 mmu-mir-669p-2 mmu-mir-484 mmu-mir-467a-10 mmu-mir-669a-3 mmu-mir-6955 mmu-mir-101a
mmu-mir-6932 mmu-mir-7006 mmu-mir-26a-2 mmu-mir-6905 mmu-mir-122 mmu-mir-1930 mmu-mir-3103 mmu-mir-466b-1 mmu-mir-466f-3 mmu-let-7g mmu-mir-361 mmu-mir-3073b mmu-mir-466c-2 mmu-mir-6236 mmu-mir-6917 mmu-let-7c-2 mmu-mir-1948 mmu-mir-3968 mmu-mir-467a-4 mmu-mir-2139 mmu-mir-467b mmu-mir-3960 mmu-mir-3620 mmu-mir-7073 mmu-mir-5104
mmu-mir-6946 mmu-mir-29b-1 mmu-mir-6383 mmu-mir-7054 mmu-mir-499 mmu-mir-7071 mmu-mir-215 mmu-mir-695 mmu-mir-1191a mmu-mir-467a-9 mmu-mir-193a mmu-mir-669e mmu-mir-7687 mmu-mir-467h mmu-mir-1936 mmu-mir-1968 mmu-mir-1947 mmu-mir-6976 mmu-mir-6931 mmu-mir-1981 mmu-mir-6339 mmu-mir-669p-1 mmu-mir-194-2 mmu-mir-6978 mmu-mir-26b
mmu-mir-297a-3 mmu-mir-297b mmu-mir-802 mmu-mir-27b mmu-mir-195a mmu-mir-12201 mmu-mir-7034 mmu-mir-6911 mmu-mir-31 mmu-mir-669k mmu-mir-5124a mmu-mir-8120 mmu-mir-467c mmu-mir-7086 mmu-mir-3073a mmu-mir-3079 mmu-mir-30c-1 mmu-mir-106b mmu-mir-101b mmu-mir-669a-7 mmu-mir-12180 mmu-mir-8106 mmu-mir-1931 mmu-mir-7650 mmu-mir-12194
mmu-mir-669a-4 mmu-mir-5107 mmu-mir-669f mmu-mir-455 mmu-mir-5135 mmu-mir-3082 mmu-mir-25 mmu-mir-466h mmu-mir-297a-2 mmu-mir-3113 mmu-mir-467a-6 mmu-mir-669a-2 mmu-mir-5113 mmu-mir-669i mmu-mir-30e mmu-mir-466c-1 mmu-mir-669b mmu-mir-7212 mmu-mir-3084-1 mmu-mir-12196 mmu-mir-466b-3 mmu-mir-6926 mmu-mir-7051 mmu-mir-697 mmu-mir-5134
mmu-mir-466b-6 mmu-mir-669g mmu-mir-7657 mmu-mir-7240 mmu-mir-6925 mmu-mir-669a-11 mmu-mir-669j mmu-mir-6392 mmu-mir-12198 mmu-mir-200c mmu-mir-1934 mmu-mir-466e mmu-mir-340 mmu-mir-1960 mmu-mir-687 mmu-mir-466p mmu-mir-6987 mmu-mir-6969 mmu-mir-5112 mmu-mir-378a mmu-mir-3105 mmu-mir-466b-5 mmu-mir-1970c mmu-mir-466b-8 mmu-mir-1894
mmu-mir-6715 mmu-mir-6965
